lethality throughout fetal growth and development
Mus musculus, Mouse Genome Informatics, Mammalian Phenotype annotations of single-gene genotypes

death anytime between the completion of organogenesis and birth (Mus: E14 to approximately E18.5)

Identifier: MP:0006208
Synonyms: lethality throughout foetal growth and development
Parent terms: is a prenatal lethality; is a lethality during fetal growth through weaning
Child terms with annotated genes: lethality throughout fetal growth and development, complete penetrance (270); lethality throughout fetal growth and development, incomplete penetrance (211)
Further genes annotated only to more specific terms: 440

Genes whose perturbation gives this phenotype (5):
- Atp7a (ATPase, copper transporting, alpha polypeptide): Atp7a<Mo-dp>/Y PMID:25456742
- Fgfr2 (fibroblast growth factor receptor 2): Fgfr2<hob>/Fgfr2<hob> PMID:24956260
- Insm1 (insulinoma-associated 1): Insm1<tm1.1(GFP/cre)Mgn>/Insm1<tm1.1(GFP/cre)Mgn> PMID:25053427
- Kat6a (K(lysine) acetyltransferase 6A): Kat6a<tm1b(EUCOMM)Wtsi>/Kat6a<tm1b(EUCOMM)Wtsi> PMID:24646517
- Psmf1 (proteasome (prosome, macropain) inhibitor subunit 1): Psmf1<tm1a(EUCOMM)Hmgu>/Psmf1<tm1a(EUCOMM)Hmgu> PMID:31754024
